Organism: Homo sapiens
Source: Gene Ontology annotations
Aspect: biological process
Evidence codes: IEA electronic annotation

Genes annotated directly (1):
- NFE2L2 (NFE2 like bZIP transcription factor 2): involved in, IEA

GO term: positive regulation of glutathione biosynthetic process
Any process that activates or increases the frequency, rate or extent of glutathione biosynthetic process.
Identifier: GO:1903788
Synonyms: positive regulation of glutathione anabolism; positive regulation of glutathione biosynthesis; positive regulation of glutathione formation; positive regulation of glutathione synthesis; up regulation of glutathione anabolism; up regulation of glutathione biosynthesis
Parent terms: is a positive regulation of biosynthetic process; is a regulation of glutathione biosynthetic process
Regulates: positively regulates glutathione biosynthetic process
